Organism: Homo sapiens
Source: Gene Ontology annotations
Aspect: biological process
Evidence codes: IMP mutant phenotype

Genes annotated directly (1):
- CLU (clusterin): involved in, IMP PMID:21397462

GO term: regulation of neuronal signal transduction
Any process that modulates the frequency, rate or extent of neuronal signal transduction.
Identifier: GO:1902847
Parent terms: is a regulation of signal transduction
Regulates: regulates neuronal signal transduction
